TBA (M194)
Homo sapiens, Blood transcription modules (Li and others, 2014)

Genes (14):
- ADNP (activity dependent neuroprotector homeobox)
- ARMC1 (armadillo repeat containing 1)
- ATF1 (activating transcription factor 1)
- CETN3 (centrin 3)
- CRNKL1 (crooked neck pre-mRNA splicing factor 1)
- CTCF (CCCTC-binding factor)
- EMC2 (ER membrane protein complex subunit 2)
- MTO1 (mitochondrial tRNA translation optimization 1)
- NOC3L (NOC3 like DNA replication regulator)
- NUP37 (nucleoporin 37)
- PPP2R5C (protein phosphatase 2 regulatory subunit B'gamma)
- SMC1A (structural maintenance of chromosomes 1A)
- TXNDC9 (thioredoxin domain containing 9)
- XPO1 (exportin 1)
